# Eversion of lateral third of lower eyelids

Organism: Homo sapiens
Source: Human Phenotype Ontology gene annotations

Genes with this phenotype in their diseases (8):
- HNRNPK (heterogeneous nuclear ribonucleoprotein K): Neurodevelopmental disorder-craniofacial dysmorphism-cardiac defect-skeletal anomalies syndrome due to a point mutation (ORPHA:453504, occasional); Neurodevelopmental disorder-craniofacial dysmorphism-cardiac defect-skeletal anomalies syndrome due to 9q21.3 microdeletion (ORPHA:352665, occasional)
- KDM6A (lysine demethylase 6A): Kabuki syndrome (ORPHA:2322, very frequent); Kabuki syndrome 2 (OMIM:300867, 4/5); Kabuki syndrome 1 (OMIM:147920, 19/22)
- GRIA3 (glutamate ionotropic receptor AMPA type subunit 3): X-linked intellectual disability due to GRIA3 mutations (ORPHA:364028, occasional)
- CDC42 (cell division cycle 42): Takenouchi-Kosaki syndrome (ORPHA:487796, occasional); Takenouchi-Kosaki syndrome (OMIM:616737, 2/2)
- RNU4-2 (RNA, U4 small nuclear 2): neurodevelopmental disorder with hypotonia, brain anomalies, distinctive facies, and absent language (OMIM:620851, 1/49)
- KMT2D (lysine methyltransferase 2D): Kabuki syndrome (ORPHA:2322, very frequent); Kabuki syndrome 1 (OMIM:147920, 19/22)
- KMT2A (lysine methyltransferase 2A): Wiedemann-Steiner syndrome (OMIM:605130, 2/5)
- RNU2-2 (RNA, U2 small nuclear 2): developmental and epileptic encephalopathy 119 (OMIM:621304, 2/2)

Identifier: HP:0007655
Parent terms: is a Ectropion
